# outer plaque of mitotic spindle pole body

Organism: Candida albicans SC5314
Source: Gene Ontology annotations
Aspect: cellular component
Evidence codes: IBA biological aspect of ancestor; IEA electronic annotation

One of three laminate structures that form the mitotic spindle pole body; the outer plaque is in the cytoplasm.

Genes annotated directly (2):
- CAALFM_C307110WA (uncharacterized protein): is active in, IBA
- TUB4 (gamma-tubulin): located in, IEA

Identifier: GO:0061499
Parent terms: is a outer plaque of spindle pole body; part of mitotic spindle pole body
